Organism: Caenorhabditis elegans
Source: WormEnrichr library Anatomic Associations WormBase 2018
Set type: genes associated with an anatomical structure

Genes (28):
- ace-3 (Carboxylic ester hydrolase)
- ace-4 (Carboxylic ester hydrolase)
- cho-1 (High-affinity choline transporter 1)
- cng-1 (Cyclic nucleotide-binding domain-containing protein)
- cog-1 (Homeobox domain-containing protein)
- dkf-1 (Serine/threonine-protein kinase dkf-1)
- efn-2 (Ephrin RBD domain-containing protein)
- flp-1 (SQPNFLRF-amide)
- flp-2 (SPREPIRF-amide)
- gcy-28 (Receptor-type guanylate cyclase gcy-28)
- glr-2 (Glutamate receptor 2)
- gpa-2 (Guanine nucleotide-binding protein alpha-2 subunit)
- gpla-1 (Bursicon)
- ins-1 (Insulin-like peptide INSL5)
- mgl-1 (G-protein coupled receptors family 3 profile domain-containing protein;putative metabotropic glutamate receptor mgl-1)
- mod-1 (Serotonin-gated chloride channel mod-1)
- mps-4 (MinK-related peptide, potassium channel accessory subunit protein 4)
- npr-11 (Putative neuropeptide Y receptor 11)
- npr-22 (Neuropeptide receptor 22)
- npr-5 (G-protein coupled receptors family 1 profile domain-containing protein)
- ntr-2 (Nematocin receptor 2)
- pnc-1 (nicotinamidase)
- scd-2 (ALK tyrosine kinase receptor homolog scd-2)
- sra-11 (Serpentine receptor class alpha-11)
- srab-4 (Serpentine Receptor, class AB (Class A-like))
- ttx-3 (LIM/homeobox protein ttx-3)
- unc-103 (Cyclic nucleotide-binding domain-containing protein;Potassium voltage-gated channel unc-103)
- unc-17 (Vesicular acetylcholine transporter unc-17)

Gene list: AIAR(WBbt:0003987)
